negative regulation of pseudohyphal growth
Candida tropicalis MYA-3404, Gene Ontology annotations

Any process that stops, prevents, or reduces the frequency, rate or extent of pseudohyphal growth.

Identifier: GO:2000221
Parent terms: is a negative regulation of cell growth; is a negative regulation of growth of unicellular organism as a thread of attached cells; is a regulation of pseudohyphal growth
Regulates: negatively regulates pseudohyphal growth
Aspect: biological process
Evidence codes: IEA electronic annotation

Genes annotated directly: acts upstream of or within, IEA (5):
- FKH2 (forkhead family transcription factor)
- HAT1 (histone acetyltransferase catalytic subunit)
- HAT2 (Hat2p)
- HSL1 (protein kinase)
- RAP1 (DNA-binding transcription factor)
